# pancreas regeneration

Organism: Rattus norvegicus
Source: Gene Ontology annotations
Aspect: biological process
Evidence codes: IEA electronic annotation; IEP expression pattern; ISO sequence orthology

The regrowth of a destroyed pancreas.

Genes annotated directly (1):
- Reg1a (regenerating family member 1 alpha): involved in, IEP PMID:1985964; IEA; ISO

Identifier: GO:1990798
Parent terms: is a animal organ regeneration
